Signaling by NGF
Homo sapiens, Enrichr library BioPlanet 2019

Set type: genes taking part in a curated pathway
Resource: https://tripod.nih.gov/bioplanet/

Genes (221):
MEF2C, FGD1, MAPK11, AKT1, ARHGEF3, MAPKAPK2, PRKCD, CASP3, SH3GL2, ADORA2A, AKT2, PPP2R5D, THEM4, SOS2, ARHGEF1, YWHAE, PRKCI, KRAS, CRK, UBB, FOXO1, SHC2, ARHGEF4, PLCG1, IRS1,
GRK2, DUSP4, PRKACA, IKBKB, ARHGEF12, STAT3, FGD4, RPS27A, IRS2, AP2M1, CLTA, CASP2, SHC3, ADCY6, RPS6KA5, DNAL4, TSC2, OBSCN, ADCY3, HDAC3, BRAF, PRKAR1B, RAC1, RPS6KA3, RASGRF1,
ITPR3, RHOA, ADCY8, MAPK7, FOXO4, CHUK, MLST8, NFKBIA, RAF1, ADCY4, YWHAB, CAMK4, RALA, PIK3R2, KALRN, GSK3B, AKT1S1, RIPK2, PDE1B, TIAM2, SHC1, ADCY2, SQSTM1, PRDM4, PRKAR2A,
ADCY5, MCF2L, FOXO3, PHLPP1, PIK3CB, VAV1, SOS1, MCF2, MTOR, PCSK5, ITPR1, TRIO, ITSN1, FRS2, RIT2, OMG, PRKAR2B, MAP2K1, DNM3, ARHGEF16, RPS6KB2, MAP2K5, FGD2, PRKACB, PREX1,
NGF, ARHGEF6, PRKCG, RALGDS, CDKN1B, VAV3, ADCYAP1R1, TRIB3, NCSTN, AKAP13, AP2A1, BEX3, MAG, ARHGEF11, KIDINS220, ADCY7, SORCS3, NRAS, MAPK14, PIK3R1, MDM2, GSK3A, FURIN, AP2S1, ARHGEF18,
PDE1A, RTN4, PPP2CA, ELK1, NGFR, ABR, MAGED1, ATF1, UBC, PDPK1, APH1B, PLEKHG2, MAPK12, PRKCE, RIT1, AP2B1, PRKACG, TIAM1, DNM1, PCSK6, CASP9, NET1, MAPK13, ARHGEF9, ADAM17,
PTEN, SRC, PSENEN, SMPD2, NFKB1, MAPK3, MAPKAP1, MAPKAPK3, MAPK8, FGD3, PSEN1, VAV2, BCL2L11, PIK3CA, ARHGEF7, RPS6KA1, NR4A1, APH1A, PRKCA, CLTC, HDAC1, ECT2, RASGRF2, HDAC2, TRAF6,
GRB2, ARHGEF2, PLEKHG5, PSEN2, NGEF, RALB, NTRK1, RPS6KA2, CDK1, CDKN1A, DNM2, RELA, MAPK1, ITPR2, MEF2A, ADCYAP1, ARHGEF17, ADCY1, AKT3, UBA52, PPP2CB, PRKAR1A, DUSP3, RAP1A, ARHGAP4,
LINGO1, IRAK1, PPP2R1B, ARHGDIA, MYD88, ITGB3BP, AATF, MAP2K2, RAPGEF1, PPP2R1A, CALM1, AP2A2, CREB1, RICTOR, HRAS, NTRK2, DUSP6, PDE1C, ADCY9, BAD, DUSP7
